Organism: Rattus norvegicus
Source: miEAA, GO Annotations indirect mature

microRNAs (1):
- rno-miR-195-5p

microRNA set: positive regulation of long-term synaptic depression (GO:1900454)
